# tooth agenesis

Organism: Rattus norvegicus
Source: Rat Genome Database disease ontology annotations
Evidence codes: ISO sequence orthology; ISS sequence or structural similarity

A tooth disease characterized by failure to develop one or more missing teeth.

Genes annotated directly (32):
- Eda (ectodysplasin-A): ISO from ClinVar PMID:16583127
- Wnt10a (Wnt family member 10A): ISO from ClinVar PMID:19559398
- Kcnq2 (potassium voltage-gated channel subfamily Q member 2): ISO from ClinVar PMID:17576681
- Bmp4 (bone morphogenetic protein 4): ISO from ClinVar; ISO PMID:23079991 | susceptibility, ISO PMID:26166641
- Polr3b (RNA polymerase III subunit B): ISO from ClinVar PMID:22036172
- Ep300 (EP300 lysine acetyltransferase): ISO from ClinVar PMID:25741868
- Ctnnb1 (catenin beta 1): ISO from ClinVar PMID:25741868
- Sall1 (spalt-like transcription factor 1): ISO from ClinVar PMID:28492532
- Pop1 (POP1 ribonuclease P/MRP subunit): ISO from ClinVar PMID:21455487
- Ptch1 (patched 1): ISO from ClinVar PMID:25637381
- Ebf3 (EBF transcription factor 3): ISO from ClinVar PMID:25741868
- Lrp6 (LDL receptor related protein 6): ISO from ClinVar PMID:22813217
- Ntrk1 (neurotrophic receptor tyrosine kinase 1): ISO from ClinVar PMID:10861667
- Col4a1 (collagen type IV alpha 1 chain): ISO from ClinVar PMID:16199547
- Axin2 (axin 2): ISO from ClinVar PMID:15042511
- Tspear (thrombospondin-type laminin G domain and EAR repeats): ISO from ClinVar PMID:22678063
- Chd2 (chromodomain helicase DNA binding protein 2): ISO from ClinVar PMID:23708187
- Irf6 (interferon regulatory factor 6): ISO from ClinVar PMID:19282774
- Huwe1 (HECT, UBA and WWE domain containing E3 ubiquitin protein ligase 1): ISO from ClinVar PMID:25741868
- Pth1r (parathyroid hormone 1 receptor): ISO from ClinVar PMID:25741868
- Edaradd (EDAR associated via death domain): ISO from ClinVar PMID:25741868
- Meis2 (Meis homeobox 2): ISO from ClinVar PMID:25741868
- Col1a1 (collagen type I alpha 1 chain): ISO from ClinVar PMID:21488280
- Kdf1 (keratinocyte differentiation factor 1): ISO from ClinVar PMID:25741868
- Chd7 (chromodomain helicase DNA binding protein 7): ISO from ClinVar PMID:16155193
- Msx1 (msh homeobox 1): ISO from ClinVar; ISS from MouseDO
- Scn5a (sodium voltage-gated channel alpha subunit 5): ISO from ClinVar PMID:19694019
- Pax9 (paired box 9): ISO from ClinVar PMID:11827258; ISS from MouseDO
- Polr3a (RNA polymerase III subunit A): ISO from ClinVar PMID:21855841
- Eda2r (ectodysplasin A2 receptor): ISO from ClinVar PMID:25741868
- Zbtb20 (zinc finger and BTB domain containing 20): ISO from ClinVar PMID:25741868
- Bmp2 (bone morphogenetic protein 2): ISO PMID:23079991

Genes annotated directly: ISO from ClinVar (11):
- Aak1 (AP2 associated kinase 1)
- Adcy2 (adenylate cyclase 2)
- Dlx3 (distal-less homeobox 3)
- Dst (dystonin)
- Fat4 (FAT atypical cadherin 4)
- Grhl3 (grainyhead-like transcription factor 3)
- Grin2a (glutamate ionotropic receptor NMDA type subunit 2A)
- Kif5b (kinesin family member 5B)
- Pcnt (pericentrin)
- Seh1l (SEH1-like nucleoporin)
- Vps54 (VPS54 subunit of GARP complex)

Further genes annotated to more specific terms (37):
- Mmp13 (matrix metallopeptidase 13)
- Nfkbia (NFKB inhibitor alpha)
- Hycc1 (hyccin PI4KA lipid kinase complex subunit 1)
- Lef1 (lymphoid enhancer binding factor 1)
- Ltbp3 (latent transforming growth factor beta binding protein 3)
- Plxna1 (plexin A1)
- Tymp (thymidine phosphorylase)
- Polr3gl (RNA polymerase III subunit GL)
- Bmpr2 (bone morphogenetic protein receptor type 2)
- Evc2 (EvC ciliary complex subunit 2)
- Cdh1 (cadherin 1)
- Foxa2 (forkhead box A2)
- Wnt10b (Wnt family member 10B)
- Edar (ectodysplasin-A receptor)
- Dsp (desmoplakin)
- Ift172 (intraflagellar transport 172)
- Dkk1 (dickkopf WNT signaling pathway inhibitor 1)
- Mmp9 (matrix metallopeptidase 9)
- Cst6 (cystatin E/M)
- Tgfbr2 (transforming growth factor, beta receptor 2)
- Ikbkg (inhibitor of nuclear factor kappa B kinase regulatory subunit gamma)
- Antxr1 (ANTXR cell adhesion molecule 1)
- EdaraddswhKyo
- Irx5 (iroquois homeobox 5)
- Elmod3 (ELMO domain containing 3)
- Tp63 (tumor protein p63)
- Hmgn2 (high mobility group nucleosomal binding domain 2)
- Pitx2 (paired-like homeodomain 2)
- Ubap1l (ubiquitin associated protein 1-like)
- Shh (sonic hedgehog signaling molecule)
- Mvk (mevalonate kinase)
- Grem2 (gremlin 2, DAN family BMP antagonist)
- Sbds (Sbds, ribosome maturation factor)
- Gli3 (GLI family zinc finger 3)
- Traf6 (TNF receptor associated factor 6)
- Six3 (SIX homeobox 3)
- Chek2 (checkpoint kinase 2)

Identifier: DOID:0050591
Synonyms: familial tooth agenesis; hypodontia; oligodontia; reduced number of teeth; selective tooth agenesis
Parent terms: is a Tooth Abnormalities
Child terms with annotated genes: ADULT syndrome (1); anodontia (40); Selective Tooth Agenesis, X-Linked, 1 (2); Selective Tooth Agenesis 8 (1); Selective Tooth Agenesis 2 (3); Selective Tooth Agenesis 10 (1); Selective Tooth Agenesis 1 (2); Selective Tooth Agenesis 3 (1); Selective Tooth Agenesis 7 (2); Selective Tooth Agenesis 9 (1); Selective Tooth Agenesis 4 (1)
